Organism: Homo sapiens
Source: miEAA, GO Annotations indirect mature

microRNAs (112):
hsa-miR-6856-5p, hsa-miR-4508, hsa-miR-296-3p, hsa-miR-2467-5p, hsa-miR-1291, hsa-miR-185-5p, hsa-miR-6133, hsa-miR-4306, hsa-miR-320a-3p, hsa-miR-6718-5p, hsa-miR-6761-5p, hsa-miR-8052, hsa-miR-6759-5p, hsa-miR-151b, hsa-miR-17-3p, hsa-miR-140-5p, hsa-miR-30c-1-3p, hsa-miR-9500, hsa-miR-203b-5p, hsa-miR-744-5p, hsa-miR-151a-5p, hsa-miR-6749-3p, hsa-miR-769-5p, hsa-miR-1205, hsa-miR-6891-5p,
hsa-miR-193b-3p, hsa-miR-1289, hsa-miR-6883-5p, hsa-miR-4708-3p, hsa-miR-6878-5p, hsa-miR-7160-3p, hsa-miR-34a-5p, hsa-miR-7-5p, hsa-miR-3925-5p, hsa-miR-3199, hsa-miR-4294, hsa-miR-939-5p, hsa-miR-6511b-5p, hsa-miR-1249-5p, hsa-miR-4510, hsa-miR-3198, hsa-miR-4292, hsa-miR-1278, hsa-miR-6775-5p, hsa-miR-4739, hsa-miR-5090, hsa-miR-3173-3p, hsa-miR-6130, hsa-miR-4309, hsa-miR-3192-5p,
hsa-miR-6785-5p, hsa-miR-4493, hsa-miR-100-5p, hsa-miR-3158-5p, hsa-miR-30a-5p, hsa-miR-140-3p, hsa-miR-6797-5p, hsa-miR-4728-5p, hsa-miR-4265, hsa-miR-487b-5p, hsa-miR-6129, hsa-miR-4742-5p, hsa-miR-4296, hsa-miR-6809-5p, hsa-miR-4644, hsa-miR-1-3p, hsa-miR-6793-5p, hsa-miR-4460, hsa-miR-8085, hsa-miR-491-5p, hsa-miR-548al, hsa-miR-3188, hsa-miR-5196-5p, hsa-miR-30c-2-3p, hsa-miR-5196-3p,
hsa-miR-99a-5p, hsa-miR-6075, hsa-miR-125a-3p, hsa-miR-4779, hsa-miR-1184, hsa-miR-6811-5p, hsa-miR-6788-5p, hsa-miR-7150, hsa-miR-101-3p, hsa-miR-7106-3p, hsa-miR-124-3p, hsa-miR-4445-3p, hsa-miR-1343-5p, hsa-miR-4756-5p, hsa-miR-6758-5p, hsa-miR-4721, hsa-miR-6791-5p, hsa-miR-4322, hsa-miR-6731-5p, hsa-miR-331-3p, hsa-miR-4793-5p, hsa-miR-100-3p, hsa-miR-3177-3p, hsa-miR-6727-5p, hsa-miR-487a-5p,
hsa-miR-6127, hsa-miR-183-5p, hsa-miR-1321, hsa-miR-6801-3p, hsa-miR-4260, hsa-miR-6775-3p, hsa-miR-4515, hsa-miR-425-3p, hsa-miR-149-3p, hsa-miR-4747-5p, hsa-miR-6810-3p, hsa-miR-6796-5p

microRNA set: calpain complex (GO:0110158)
